fanconi's anemia
Homo sapiens, Harmonizome dataset DISEASES Text-mining Gene-Disease Association Evidence Scores

A congenital hypoplastic anemia characterized by progressive pancytopenia with bone marrow failure, variable congenital malformations and predisposition to develop hematological or solid tumors. It is a result of a genetic defect in a cluster of proteins responsible for DNA repair. (Human Disease Ontology, DOID_13636)

Set type: disease
Association: gene-disease associations from automated text-mining of biomedical literature
Measurement: association by text-mining

Genes (219):
FANCD2, FANCA, FANCC, FANCI, BRIP1, FANCM, FANCF, FANCL, FANCE, BRCA2, FANCG, RAD51, SLX4, FAAP24, PALB2, BRCA1, FAN1, USP1, RAD51C, UBE2T, RAD18, ERCC4, WDR48, STRA13, MUS81,
FANCB, FAAP100, DDX11L8, DDX11, MRE11, ATM, DCLRE1A, CHEK1, CENPS, H2AX, RAD50, ATRIP, GGNBP1, ZBTB32, RNF8, PRKN, ERCC1, BLM, REV1, XPA, USP12, SNX5, USP46, INTS7, UBE2H,
CD34, LIG4, WRN, TP53, IGHV4-39, XPC, TOPBP1, TOP3A, ZBTB16, ATAD5, SPTAN1, PRKDC, MLH1, GPR132, PIGA, RAD51AP1, XRCC3, RNF168, JPH4, TELO2, PCNA, EXD2, HELQ, REV3L, XRCC2,
RMI2, ERCC2, RECQL, MCM9, UBE2W, PSMA7, RNF144B, EME1, PARP1, GGN, ERCC8, POLN, TNF, MDC1, NSG1, CHMP1A, RMI1, SCAPER, UIMC1, RAD9A, EXO1, RECQL5, IPO4, RAD52, DNA2,
LIG1, DNAH8, XRCC4, DKC1, NEIL1, SPHAR, GGNBP2, UBE2N, PSMB3, CTBP1, ENY2, HLA-C, RAD17, ZFP36L2, USP11, MSH2, IL3, YIPF4, ETV7, PSMD14, STAT1, IRF1, ERCC6, TERF1, ERCC5,
CHEK2, FEN1, TOP1, USP9X, SOD2, RPA1, CDK12, RAD51D, HPRT1, RECQL4, XRCC6, KLK12, OTP, TXN, NHEJ1, AGGF1, ESCO1, ALDH2, CDK10, DCLRE1C, CAND1, TDP2, BUB1, MAPKAPK2, ADH6,
RPS3, H2BC26, H2BC18, H2BC1, H2BC9, H2BC5, PSMA1, SCAI, SLC4A3, ATR, NPM1, H2BC4, H2BC7, IRAK2, CSF2, BACH1, HUS1, MIR181C, CLSPN, DGAT2L6, MAGED2, CAT, RBBP8, OAZ3, POLM,
PMS2, SMARCA4, CBX3, BRAP, MSH6, SBDS, SNN, FLT3, PSPH, MORF4, UNC5A, NHP2, IKBKG, NBN, CASP3, PGK1, EIF2AK2, USP14, HGS, RUNX1, TLR8, NTHL1, ARID4A, DDN, HMOX2,
VAV1, XPO1, KITLG, APEH, RBM15, CENPE, MPL, RBX1, GSTA2, PSMD4, MSH3, CDKN1A, ZBTB7A, S100P, ATP1A4, TPR, PARP2, DDX53, IL20RA
